hydrolase activity, acting on carbon-nitrogen (but not peptide) bonds
Rattus norvegicus, Gene Ontology annotations

Catalysis of the hydrolysis of any carbon-nitrogen bond, C-N, with the exception of peptide bonds.

Identifier: GO:0016810
Parent terms: is a hydrolase activity
Child terms with annotated genes: hydrolase activity, acting on carbon-nitrogen (but not peptide) bonds, in linear amides (74); hydrolase activity, acting on carbon-nitrogen (but not peptide) bonds, in cyclic amides (14); hydrolase activity, acting on carbon-nitrogen (but not peptide) bonds, in linear amidines (9); hydrolase activity, acting on carbon-nitrogen (but not peptide) bonds, in cyclic amidines (26); deaminase activity (25)
Aspect: molecular function
Evidence codes: IBA biological aspect of ancestor; IDA direct assay; IEA electronic annotation; ISO sequence orthology

Genes annotated directly (2):
- Naaa (N-acylethanolamine acid amidase): enables, IBA; IEA; ISO
- Aadac (arylacetamide deacetylase): enables, IDA (has input flutamide; has input phenacetin) PMID:22207054; ISO

Genes annotated directly: enables, IEA (10):
Amdhd1, Amdhd2, Cad, Crmp1, Dpys, Dpysl2, Dpysl3, Dpysl4, Dpysl5, Gda

Further genes annotated to more specific terms (115):
Acer1, Acer2, Acer3, Acr, Acy1, Acy3, Ada, Adad1, Adad2, Adar, Adarb1, Adarb2, Adat1, Adat2, Afmid, Aga, Agmat, Aicda, Allc, Ampd1, Ampd2, Ampd3, Apobec1, Apobec2, Apobec3,
Arg1, Arg2, Asah1, Asah2, Asns, Aspa, Aspg, Asrgl1, Atic, Btd, Cat, Cda, Cdadc1, Ctps1, Dclre1a, Dclre1b, Dctd, Ddah1, Dpep1, ENSRNOG00000069013, Faah, Fhit, Gch1, Gls, Gls2,
Gnpda1, Gnpda2, Hdac1, Hdac10, Hdac11, Hdac1l, Hdac2, Hdac3, Hdac4, Hdac5, Hdac6, Hdac7, Hdac8, Hdac9, Hint1, Hint2, Hint3, Kiaa1755, Klk1c10, Lacc1, LOC134485743, Mapda, Mblac2, Mthfd1, Mthfd1-ps1,
Mthfd2, Mthfd2l, Naalad2, Nadsyn1, Ndst1, Ndst2, Ndst3, Ndst4, Ngly1, Nit1, Nit2, Ntan1, Ntaq1, Oplah, Padi1, Padi2, Padi3, Padi4, Park7, Pdf, Pglyrp1, Pglyrp2, Pglyrp3, Pglyrp4, Pigl,
Pm20d1, Pter, Qrsl1, Rida, Sirt1, Sirt2, Sirt4, Sirt5, Sirt6, Tgm2, Upb1, Urah, Vnn1, Vnn3, Zbp1
